spinal cord mantle layer
Mus musculus, Alliance of Genome Resources curated wild-type expression

Identifier: EMAPA:17580
Parent terms: part of spinal cord lateral wall
Child terms with annotated genes: alar columns (194); basal columns (740); intermediate grey horn (41)
Aspect: anatomical structure
Further genes annotated only to more specific terms: 773

Genes expressed here (388):
- 5830411J07Rik: (TS23, RNA in situ) PMID:21267068
- 9630041I06Rik: (TS23, RNA in situ) PMID:21267068
- Aadacl4fm1: (TS23, RNA in situ) PMID:21267068
- Abat: (TS23, RNA in situ) PMID:21267068
- Actl6b: (TS20, immunohistochemistry) PMID:12368262
- Acvr1b: (TS20, RNA in situ) PMID:7577669
- Acvr2a: (TS20, RNA in situ) PMID:7821227
- Adarb2: (TS23, RNA in situ) PMID:21267068
- Adcyap1 (adenylate cyclase activating polypeptide 1): (TS20, RNA in situ) PMID:21674568; (TS23, RNA in situ) PMID:21267068
- Adcyap1r1: (TS20, RNA in situ) PMID:21674568; (TS22, RNA in situ) PMID:9689127
- Add2 (adducin 2): (TS23, RNA in situ) PMID:21267068
- Agap1 (ArfGAP with GTPase domain, ankyrin repeat and PH domain 1): (TS23, RNA in situ) PMID:21267068
- Aimp1: (TS21, RNA in situ) PMID:10878614
- Ajap1: (TS23, RNA in situ) PMID:21267068
- Alcam: (TS23, RNA in situ) PMID:21267068
- Aldoa: (TS22, RNA in situ) PMID:17626619
- Alk: (TS20, immunohistochemistry) PMID:16458083; (TS21, immunohistochemistry) PMID:16458083; 3 more
- Ano10: (TS22, RNA in situ) PMID:18729231
- Ano2: (TS22, RNA in situ) PMID:18729231
- Ano8: (TS22, RNA in situ) PMID:18729231
- Arhgef4: (TS22, RNA in situ) PMID:27881777; (TS26, RNA in situ) PMID:27881777; 1 more
- Arl8b (ADP-ribosylation factor-like 8B): (TS23, RNA in situ) PMID:21267068
- Arnt2: (TS21, RNA in situ) PMID:9545558
- Arrb1 (arrestin, beta 1): (TS23, RNA in situ) PMID:21267068
- Arx: (TS21, immunohistochemistry) PMID:14992814
- Arxes1: (TS23, RNA in situ) PMID:21267068
- Asic2: (TS23, RNA in situ) PMID:21267068
- Asic4: (TS23, RNA in situ) PMID:21267068
- Asns: (TS23, RNA in situ) PMID:21267068
- Astn2 (astrotactin 2): (TS23, RNA in situ) PMID:21267068
- Atp1b1: (TS23, RNA in situ) PMID:21267068
- Atxn7: (TS23, RNA in situ) PMID:21267068
- B3galt2: (TS23, RNA in situ) PMID:21267068
- B3gat1 (beta-1,3-glucuronyltransferase 1): (TS23, RNA in situ) PMID:21267068
- B4gat1: (TS23, RNA in situ) PMID:21267068
- Barhl1: (TS22, RNA in situ) PMID:16384683; (TS20, RNA in situ) PMID:10814725
- Barhl2: (TS22, RNA in situ) PMID:14998930; (TS20, RNA in situ) PMID:12657654
- Bicd1 (BICD cargo adaptor 1): (TS23, RNA in situ) PMID:21267068
- Bmerb1: (TS23, RNA in situ) PMID:21267068
- Bmpr1a: (TS20, RNA in situ) PMID:7750489
- Bmpr1b: (TS20, RNA in situ) PMID:7750489
- Brpf1: (TS20, knock-in reporter) PMID:24646517
- Cacna2d3: (TS23, RNA in situ) PMID:21267068
- Cadm2 (cell adhesion molecule 2): (TS23, RNA in situ) PMID:21267068
- Calb1: (TS23, RNA in situ) PMID:21267068
- Camk1g: (TS23, RNA in situ) PMID:17056143
- Camk2d: (TS23, RNA in situ) PMID:21267068
- Camkk2: (TS23, RNA in situ) PMID:21267068
- Carmil3: (TS23, RNA in situ) PMID:21267068
- Cbln1os: (TS23, RNA in situ) PMID:21267068
- Cbln2: (TS23, RNA in situ) PMID:21267068
- Cck: (TS23, RNA in situ) PMID:21267068
- Ccser1: (TS23, RNA in situ) PMID:21267068
- Cdh10: (TS23, RNA in situ) PMID:21267068
- Cdh13: (TS23, RNA in situ) PMID:21267068
- Cdh8: (TS23, RNA in situ) PMID:21267068
- Cend1: (TS23, RNA in situ) PMID:21267068; (TS20, immunohistochemistry) PMID:16949349
- Cfh: (TS23, RNA in situ) PMID:21267068
- Cflar: (TS23, RNA in situ) PMID:21267068
- Chd5 (chromodomain helicase DNA binding protein 5): (TS23, RNA in situ) PMID:21267068
- Chrd (chordin): (TS23, RNA in situ) PMID:10767089
- Chrm2: (TS23, RNA in situ) PMID:21267068
- Ckm: (TS23, RNA in situ) PMID:21267068
- Clcn1: (TS23, RNA in situ) PMID:21267068
- Clcn2: (TS23, RNA in situ) PMID:21267068
- Clip2 (CAP-GLY domain containing linker protein 2): (TS23, RNA in situ) PMID:21267068
- Cntn1 (contactin 1): (TS23, RNA in situ) PMID:21267068
- Cntn2: (TS23, RNA in situ) PMID:21267068
- Cobl: (TS22, knock-in reporter) PMID:14512015; (TS23, knock-in reporter) PMID:14512015
- Col8a1: (TS23, RNA in situ) PMID:21267068
- Cpne4: (TS23, RNA in situ) PMID:21267068
- Cpne7 (copine VII): (TS23, RNA in situ) PMID:21267068
- Cracd: (TS22, RNA in situ) PMID:31234534
- Crtac1: (TS23, RNA in situ) PMID:21267068
- Cux2: (TS20, RNA in situ) PMID:12971989
- D930028M14Rik: (TS23, RNA in situ) PMID:21267068
- Daam1: (TS22, RNA in situ) PMID:15464228
- Dach1: (TS23, RNA in situ) PMID:21267068
- Dact1: (TS23, RNA in situ) PMID:21267068
- Dcc: (TS23, RNA in situ) PMID:21267068
- Dcdc5: (TS23, RNA in situ) PMID:21267068
- Dchs1: (TS22, RNA in situ) PMID:16059920
- Ddx17: (TS23, RNA in situ) PMID:21267068
- Dennd6b: (TS23, RNA in situ) PMID:21267068
- Dixdc1 (DIX domain containing 1): (TS20, RNA in situ) PMID:16378754
- Dlgap4: (TS23, RNA in situ) PMID:21267068
- Dmbx1: (TS23, RNA in situ) PMID:21267068
- Dnah2 (dynein, axonemal, heavy chain 2): (TS23, RNA in situ) PMID:21267068
- Dnajc6 (DnaJ heat shock protein family (Hsp40) member C6): (TS23, RNA in situ) PMID:21267068
- Dpf1: (TS23, RNA in situ) PMID:21267068
- Dpysl3: (TS23, RNA in situ) PMID:21267068; (TS25, RNA in situ) PMID:10956643
- Dpysl5: (TS25, RNA in situ) PMID:10956643
- Dtx1: (TS20, RNA in situ) PMID:11731257
- Dync1i1: (TS23, RNA in situ) PMID:21267068
- Eaf2: (TS20, RNA in situ) PMID:14517999
- Ebf1: (TS20, immunohistochemistry) PMID:8756438; (TS20, RNA in situ) PMID:16510500
- Ebf3: (TS23, RNA in situ) PMID:21267068; (TS24, knock-in reporter) PMID:24786561
- Edn1: (TS23, RNA in situ) PMID:21267068
- Efna4: (TS21, RNA in situ) PMID:8903354
- Elmo1: (TS23, RNA in situ) PMID:21267068
- En1: (TS25, immunohistochemistry) PMID:10075844
- Eogt: (TS23, RNA in situ) PMID:21267068
- Epha7: (TS23, RNA in situ) PMID:21267068
- Ephb3 (Eph receptor B3): (TS24, RNA in situ) PMID:7478528
- Erbb4: (TS23, RNA in situ) PMID:21267068
- Esrrb: (TS22, RNA in situ) PMID:18179891; (TS20, RNA in situ) PMID:18179891; 1 more
- Exo1: (TS23, RNA in situ) PMID:21267068
- Fam184b (family with sequence similarity 184, member B): (TS23, RNA in situ) PMID:21267068
- Fat3: (TS23, RNA in situ) PMID:21267068
- Fat4: (TS22, RNA in situ) PMID:16059920
- Fbln1: (TS22, RNA in situ) PMID:8850569
- Fgf9: (TS22, RNA in situ) PMID:16123981
- Fgfr3: (TS22, RNA in situ) PMID:12842915
- Fibcd1: (TS23, RNA in situ) PMID:21267068
- Fjx1: (TS22, RNA in situ) PMID:16059920
- Flrt3: (TS23, RNA in situ) PMID:21267068
- Flt1: (TS24, immunohistochemistry) PMID:41015105
- Fry: (TS23, RNA in situ) PMID:21267068
- Fscn1 (fascin actin-bundling protein 1): (TS20, RNA in situ) PMID:15465486; (TS22, RNA in situ) PMID:15465486
- Fut4: (TS21, immunohistochemistry) PMID:23624942
- Gad1: (TS20, immunohistochemistry) PMID:23044470
- Gad2: (TS20, immunohistochemistry) PMID:23044470
- Galntl6: (TS23, RNA in situ) PMID:21267068
- Gata3: (TS23, RNA in situ) PMID:21267068
- Gba2: (TS23, RNA in situ) PMID:21267068
- Gbx2: (TS21, RNA in situ) PMID:32244588
- Gfap: (TS26, immunohistochemistry) PMID:7789261
- Gfra1: (TS23, RNA in situ) PMID:21267068
- Gjc1 (gap junction protein, gamma 1): (TS23, RNA in situ) PMID:21267068
- Glul: (TS23, immunohistochemistry) PMID:26525805; (TS24, RNA in situ) PMID:12842915
- Gpc5: (TS23, RNA in situ) PMID:21267068
- Gpc6: (TS21, RNA in situ) PMID:10480909
- Gpi1: (TS22, RNA in situ) PMID:17626619
- Gpm6a: (TS21, immunohistochemistry) PMID:1286213
- Gpm6b: (TS21, immunohistochemistry) PMID:1286213
- Gria1: (TS23, RNA in situ) PMID:21267068
- Grin1: (TS23, RNA in situ) PMID:21267068
- Grm5: (TS23, RNA in situ) PMID:21267068
- Has3: (TS23, RNA in situ) PMID:21267068
- Hip1r: (TS23, RNA in situ) PMID:21267068
- Hmgcs2: (TS23, RNA in situ) PMID:21267068
- Hmgn1: (TS22, immunohistochemistry) PMID:16382150
- Hmox1: (TS26, immunohistochemistry) PMID:37480265; (TS20, immunohistochemistry) PMID:37480265
- Hoxa4: (TS20, RNA in situ) PMID:1976088; (TS20, RNA in situ) PMID:2889208; 1 more
- Hoxa5: (TS20, RNA in situ) PMID:1976088
- Hoxa6: (TS20, RNA in situ) PMID:1976088
- Hoxa7: (TS23, RNA in situ) PMID:21267068
- Hoxb13: (TS23, RNA in situ) PMID:21267068
- Hoxb4: (TS23, RNA in situ) PMID:21267068
- Hoxc10: (TS20, RNA in situ) PMID:1353983
- Hoxc12: (TS21, RNA in situ) PMID:7848872
- Hoxc4: (TS20, RNA in situ) PMID:1363091
- Hoxc5: (TS20, RNA in situ) PMID:1976088
- Hoxc6: (TS20, RNA in situ) PMID:1976088
- Hoxc8: (TS20, immunohistochemistry) PMID:9723177; (TS26, immunohistochemistry) PMID:1971213; 1 more
- Hoxc9: (TS21, RNA in situ) PMID:1723949; (TS23, RNA in situ) PMID:1723949
- Hoxd3 (homeobox D3): (TS23, RNA in situ) PMID:21267068
- Hoxd4: (TS23, RNA in situ) PMID:21267068
- Hs3st4: (TS23, RNA in situ) PMID:21267068
- Ica1: (TS23, RNA in situ) PMID:21267068
- Id2: (TS20, RNA in situ) PMID:7637581
- Igdcc4: (TS23, RNA in situ) PMID:21267068
- Igsf21: (TS23, RNA in situ) PMID:21267068
- Ina: (TS23, RNA in situ) PMID:21267068
- Ints10 (integrator complex subunit 10): (TS23, RNA in situ) PMID:21267068
- Irx3os: (TS23, RNA in situ) PMID:21267068
- Irx4: (TS23, RNA in situ) PMID:21267068
- Isl1: (TS20, RNA in situ) PMID:11731257; (TS25, immunohistochemistry) PMID:10075844; 5 more
- Isl2: (TS22, immunohistochemistry) PMID:10075844; (TS20, immunohistochemistry) PMID:10075844; 4 more
- Jam3: (TS23, RNA in situ) PMID:21267068
- Kat5 (K(lysine) acetyltransferase 5): (TS23, RNA in situ) PMID:17517537
- Kat8: (TS23, RNA in situ) PMID:17517537
- Kcna6: (TS23, RNA in situ) PMID:21267068
- Kcnd2: (TS23, RNA in situ) PMID:21267068
- Kctd8: (TS23, RNA in situ) PMID:21267068
- Kdr (kinase insert domain protein receptor): (TS24, immunohistochemistry) PMID:41015105
- Kif1a: (TS23, RNA in situ) PMID:21267068
- Kif21a: (TS23, RNA in situ) PMID:21267068
- Kif3a: (TS21, RNA in situ) PMID:11331403; (TS20, RNA in situ) PMID:11331403
- Kif3c (kinesin family member 3C): (TS21, RNA in situ) PMID:11331403; (TS20, RNA in situ) PMID:11331403
- Kirrel2 (kirre like nephrin family adhesion molecule 2): (TS20, immunohistochemistry) PMID:15927725
- Klhdc8a: (TS23, RNA in situ) PMID:21267068
- Klhl13: (TS23, RNA in situ) PMID:21267068
- Klhl29 (kelch-like 29): (TS23, RNA in situ) PMID:21267068
- L1cam: (TS22, immunohistochemistry) PMID:8875322; (TS20, immunohistochemistry) PMID:8875322
- Lamp5: (TS23, RNA in situ) PMID:21267068
- Lhx9: (TS20, immunohistochemistry) PMID:35247020
- Lmx1b: (TS20, RNA in situ) PMID:16510500
- Lpl: (TS23, RNA in situ) PMID:21267068
- Lrp4: (TS23, RNA in situ) PMID:21267068
- Lrrtm4: (TS23, RNA in situ) PMID:21267068
- Lypd1: (TS23, RNA in situ) PMID:21267068
- Maged1: (TS23, RNA in situ) PMID:12204258; (TS21, immunohistochemistry) PMID:12204258
- Manf: (TS25, immunohistochemistry) PMID:18718866
- Map2: (TS21, immunohistochemistry) PMID:25875008; (TS24, immunohistochemistry) PMID:15749080
- Mapk8ip3: (TS22, immunohistochemistry) PMID:11274738; (TS21, immunohistochemistry) PMID:11274738; 3 more
- Mdga1: (TS23, RNA in situ) PMID:21267068
- Meis1: (TS23, RNA in situ) PMID:21267068
- Metrn: (TS21, RNA in situ) PMID:15085178; (TS22, RNA in situ) PMID:15085178
- Mfge8: (TS24, RNA in situ) PMID:27881777; (TS26, RNA in situ) PMID:27881777
- Mib1: (TS23, RNA in situ) PMID:21267068
- Mir206: (TS23, RNA in situ) PMID:21267068
- Mir210 (microRNA 210): (TS23, RNA in situ) PMID:21267068
- Mir296: (TS23, RNA in situ) PMID:21267068
- Mir466g: (TS23, RNA in situ) PMID:21267068
- Mir654: (TS23, RNA in situ) PMID:21267068
- Mir665: (TS23, RNA in situ) PMID:21267068
- Mmp17 (matrix metallopeptidase 17): (TS26, knock-in reporter) PMID:28926609
- Mmp9: (TS23, RNA in situ) PMID:7493406
- Msi2: (TS22, immunohistochemistry) PMID:11588182
- Msx3: (TS23, RNA in situ) PMID:21267068
- Mtus2: (TS23, RNA in situ) PMID:21267068
- Myo10: (TS23, RNA in situ) PMID:21267068
- Myo1b (myosin IB): (TS23, RNA in situ) PMID:21267068
- Myt1: (TS20, RNA in situ) PMID:24214099; (TS21, RNA in situ) PMID:24214099; 1 more
- Naip1: (TS22, RNA in situ) PMID:11930148; (TS20, RNA in situ) PMID:11930148; 1 more
- Ncam2: (TS21, immunohistochemistry) PMID:25875008
- Ndrg3: (TS22, RNA in situ) PMID:10581191
- Nefl: (TS23, RNA in situ) PMID:21267068
- Nefm: (TS21, immunohistochemistry) PMID:16510500; (TS23, RNA in situ) PMID:21267068; 1 more
- Nell2: (TS23, RNA in situ) PMID:21267068
- Nes: (TS23, immunohistochemistry) PMID:9364068
- Neurod6: (TS23, RNA in situ) PMID:21267068
- Nf1: (TS20, immunohistochemistry) PMID:8314000; (TS22, immunohistochemistry) PMID:8314000; 1 more
- Nf2: (TS20, RNA in situ) PMID:8930405; (TS21, RNA in situ) PMID:8930405; 2 more
- Ngfr: (TS23, RNA in situ) PMID:12204258
- Nkx2-2: (TS23, RNA in situ) PMID:21267068
- Nos1: (TS23, RNA in situ) PMID:21267068
- Nova2: (TS23, RNA in situ) PMID:21267068
- Npr3: (TS23, RNA in situ) PMID:21267068
- Nr2f2: (TS23, RNA in situ) PMID:21267068
- Nrip1: (TS23, RNA in situ) PMID:21267068
- Nrip3: (TS23, RNA in situ) PMID:21267068
- Nrn1: (TS23, RNA in situ) PMID:21267068
- Nrxn3: (TS20, RNA in situ) PMID:7722633; (TS23, RNA in situ) PMID:21267068
- Nsf: (TS20, RNA in situ) PMID:8013662
- Ntm: (TS23, RNA in situ) PMID:21267068
- Ntn1: (TS20, RNA in situ) PMID:10381568
- Ntrk2: (TS20, RNA in situ) PMID:18760367
- Ntrk3: (TS23, RNA in situ) PMID:8223273
- Numbl: (TS20, immunohistochemistry) PMID:9169836; (TS20, RNA in situ) PMID:9169836
- Nwd2: (TS23, RNA in situ) PMID:21267068
- Olig1 (oligodendrocyte transcription factor 1): (TS23, RNA in situ) PMID:21267068; (TS22, RNA in situ) PMID:11091082; 1 more
- Olig2: (TS20, immunohistochemistry) PMID:12842915; (TS21, RNA in situ) PMID:15085178; 3 more
- Olig3: (TS20, RNA in situ) PMID:16145668; (TS21, RNA in situ) PMID:16145668; 1 more
- Opcml: (TS23, RNA in situ) PMID:21267068
- Oprl1: (TS23, RNA in situ) PMID:21267068
- Parm1: (TS23, RNA in situ) PMID:21267068
- Pax3: (TS20, RNA in situ) PMID:7911756
- Pax6: (TS20, RNA in situ) PMID:1687460; (TS21, RNA in situ) PMID:1687460
- Pcdh20: (TS23, RNA in situ) PMID:21267068
- Pcdh7: (TS23, RNA in situ) PMID:21267068
- Pcp4: (TS23, RNA in situ) PMID:21267068
- Pde3a: (TS23, RNA in situ) PMID:21267068
- Pdgfra: (TS22, RNA in situ) PMID:10719888; (TS23, immunohistochemistry) PMID:26525805
- Pfkp: (TS22, RNA in situ) PMID:17626619
- Phlda1: (TS23, RNA in situ) PMID:21267068
- Plcxd2: (TS23, RNA in situ) PMID:21267068
- Plp1: (TS22, RNA in situ) PMID:10719888
- Plppr2: (TS23, RNA in situ) PMID:21267068
- Pnck: (TS21, RNA in situ) PMID:17056143; (TS23, RNA in situ) PMID:17056143
- Pou3f3: (TS23, RNA in situ) PMID:21267068
- Pou4f1: (TS20, RNA in situ) PMID:16510500
- Ppip5k2: (TS23, RNA in situ) PMID:21267068
- Ppp1r16b: (TS23, RNA in situ) PMID:21267068
- Prkar1b: (TS23, RNA in situ) PMID:21267068
- Prkn: (TS20, immunohistochemistry) PMID:11675120; (TS22, immunohistochemistry) PMID:11675120; 1 more
- Prnp: (TS21, RNA in situ) PMID:1353438
- Prox1: (TS23, RNA in situ) PMID:21267068
- Prph: (TS20, immunohistochemistry) PMID:9723177
- Psd4: (TS23, RNA in situ) PMID:21267068
- Pten: (TS21, immunohistochemistry) PMID:9990064
- Rab27b: (TS23, RNA in situ) PMID:21267068
- Rapgef5: (TS22, RNA in situ) PMID:31163262; (TS23, RNA in situ) PMID:31163262; 2 more
- Rara: (TS20, immunohistochemistry) PMID:8174226; (TS21, RNA in situ) PMID:10842077
- Rarb: (TS20, immunohistochemistry) PMID:8174226
- Rarg: (TS20, immunohistochemistry) PMID:8174226
- Rasal2: (TS23, RNA in situ) PMID:21267068
- Rbfox1: (TS23, RNA in situ) PMID:21267068
- Rbfox3: (TS23, immunohistochemistry) PMID:26525805
- Reln: (TS20, RNA in situ) PMID:9337136
- Rgmb: (TS25, RNA in situ) PMID:14985445; (TS22, RNA in situ) PMID:14985445
- Rgs4: (TS23, RNA in situ) PMID:21267068
- Rit2: (TS23, RNA in situ) PMID:21267068
- Robo3: (TS23, RNA in situ) PMID:21267068
- Rprm: (TS23, RNA in situ) PMID:21267068
- Rps6kl1: (TS23, RNA in situ) PMID:21267068
- Rreb1 (ras responsive element binding protein 1): (TS23, RNA in situ) PMID:21267068
- Rtl5 (retrotransposon Gag like 5): (TS23, RNA in situ) PMID:21267068
- S100b: (TS24, immunohistochemistry) PMID:12842915
- Sall1: (TS20, RNA in situ) PMID:11404093
- Sall3: (TS23, RNA in situ) PMID:21267068
- Samd7: (TS23, RNA in situ) PMID:21267068
- Scg3: (TS23, RNA in situ) PMID:21267068
- Scg5: (TS20, RNA in situ) PMID:7824189
- Scn3b: (TS23, RNA in situ) PMID:21267068
- Scrt2: (TS23, RNA in situ) PMID:21267068
- Sema6b (sema domain, transmembrane domain (TM), and cytoplasmic domain, (semaphorin) 6B): (TS22, RNA in situ) PMID:9361278
- Sema6d: (TS23, RNA in situ) PMID:21267068
- Septin5: (TS23, RNA in situ) PMID:10940632
- Serinc5: (TS23, RNA in situ) PMID:21267068
- Serpine2: (TS20, RNA in situ) PMID:8306878
- Sh3rf2: (TS23, RNA in situ) PMID:21267068
- Shisa7: (TS23, RNA in situ) PMID:21267068
- Six4: (TS20, immunohistochemistry) PMID:9551859
- Slc16a14: (TS23, RNA in situ) PMID:21267068
- Slc17a4: (TS23, RNA in situ) PMID:21267068
- Slc1a3: (TS21, immunohistochemistry) PMID:9364068; (TS21, RNA in situ) PMID:15085178; 5 more
- Slc22a8: (TS23, RNA in situ) PMID:21267068
- Slc30a3: (TS23, RNA in situ) PMID:21267068
- Slc3a2: (TS23, RNA in situ) PMID:21267068
- Slc4a3: (TS23, RNA in situ) PMID:21267068
- Slc67a1: (TS23, RNA in situ) PMID:21267068
- Slc6a5: (TS23, RNA in situ) PMID:21267068; (TS20, RNA in situ) PMID:7891186
- Slc6a6: (TS23, RNA in situ) PMID:21267068
- Slc6a9: (TS23, RNA in situ) PMID:7891186
- Slc7a1: (TS23, RNA in situ) PMID:21267068
- Slc8a1: (TS23, RNA in situ) PMID:21267068
- Slit2: (TS21, RNA in situ) PMID:10349621
- Slitrk1: (TS22, RNA in situ) PMID:14550773; (TS25, RNA in situ) PMID:14550773; 1 more
- Slk: (TS22, immunohistochemistry) PMID:12480135
- Smarca4: (TS20, RNA in situ) PMID:7904967; (TS21, RNA in situ) PMID:7904967; 1 more
- Smarcad1: (TS23, RNA in situ) PMID:1489724; (TS20, RNA in situ) PMID:1489724; 4 more
- Snap91: (TS23, RNA in situ) PMID:21267068
- Snhg11: (TS23, RNA in situ) PMID:21267068
- Snx3: (TS23, RNA in situ) PMID:20817026; (TS26, RNA in situ) PMID:20817026
- Sorcs1: (TS23, RNA in situ) PMID:21267068
- Sorl1: (TS23, RNA in situ) PMID:21267068
- Sox10: (TS23, immunohistochemistry) PMID:26525805; (TS21, immunohistochemistry) PMID:26525805
- Sox11: (TS22, immunohistochemistry) PMID:20646169; (TS24, immunohistochemistry) PMID:20646169
- Sox13: (TS26, immunohistochemistry) PMID:26525805; (TS21, immunohistochemistry) PMID:26525805; 2 more
- Sox2: (TS22, immunohistochemistry) PMID:20646169; (TS20, immunohistochemistry) PMID:20646169
- Sox4 (SRY (sex determining region Y)-box 4): (TS24, immunohistochemistry) PMID:20646169; (TS22, immunohistochemistry) PMID:20646169
- Sox8: (TS22, knock-in reporter) PMID:12842915
- Sphkap: (TS23, RNA in situ) PMID:21267068
- Spock1: (TS20, RNA in situ) PMID:10640720; (TS22, RNA in situ) PMID:10640720
- Spred2: (TS21, knock-in reporter) PMID:20882678
- Spred3: (TS23, RNA in situ) PMID:21267068
- St18: (TS21, RNA in situ) PMID:24214099
- St3gal1: (TS23, RNA in situ) PMID:21267068
- Stat3: (TS22, immunohistochemistry) PMID:15366002; (TS25, immunohistochemistry) PMID:15366002; 1 more
- Stau2: (TS23, RNA in situ) PMID:21267068
- Stxbp6: (TS23, RNA in situ) PMID:21267068
- Sv2b: (TS23, RNA in situ) PMID:21267068
- Syt1: (TS23, RNA in situ) PMID:21267068
- Tcerg1l: (TS23, RNA in situ) PMID:21267068
- Tex15 (testis expressed gene 15 meiosis and synapsis associated): (TS23, RNA in situ) PMID:21267068
- Tfap2a: (TS21, RNA in situ) PMID:7555706
- Tfap2b: (TS21, RNA in situ) PMID:7555706; (TS23, RNA in situ) PMID:21267068
- Thsd7a: (TS23, RNA in situ) PMID:21267068
- Tlcd3b: (TS23, RNA in situ) PMID:21267068
- Tle3: (TS24, RNA in situ) PMID:8989517
- Tle4: (TS23, RNA in situ) PMID:21267068
- Tlx1: (TS20, RNA in situ) PMID:7908826
- Tmem145: (TS23, RNA in situ) PMID:21267068
- Tmsb10: (TS20, RNA in situ) PMID:8925915
- Tmsb4x: (TS20, RNA in situ) PMID:7739809
- Tom1l1: (TS26, RNA in situ) PMID:27881777; (TS22, RNA in situ) PMID:27881777; 1 more
- Tox: (TS23, RNA in situ) PMID:21267068
- Tox3 (TOX high mobility group box family member 3): (TS23, RNA in situ) PMID:21267068
- Traf4: (TS21, RNA in situ) PMID:9507120
- Trank1: (TS23, RNA in situ) PMID:21267068
- Trim9: (TS23, RNA in situ) PMID:21267068
- Trmt10c: (TS23, RNA in situ) PMID:21267068
- Tshz1 (teashirt zinc finger family member 1): (TS23, RNA in situ) PMID:21267068
- Tspan7: (TS23, RNA in situ) PMID:21267068
- Ttbk2: (TS23, RNA in situ) PMID:21267068
- Ttc3: (TS20, RNA in situ) PMID:10473140
- Tubb3: (TS21, immunohistochemistry) PMID:11274738; (TS20, immunohistochemistry) PMID:16949349; 1 more
- Ugt1a10: (TS23, RNA in situ) PMID:21267068
- Unc13c: (TS23, RNA in situ) PMID:21267068
- Vav3: (TS23, RNA in situ) PMID:21267068
- Vegfa (vascular endothelial growth factor A): (TS24, immunohistochemistry) PMID:41015105
- Vstm2b: (TS23, RNA in situ) PMID:21267068
- Vsx2: (TS25, immunohistochemistry) PMID:10075844
- Washc5: (TS23, RNA in situ) PMID:21267068
- Wnt5b: (TS23, RNA in situ) PMID:21267068
- Wt1: (TS23, immunohistochemistry) PMID:8117616; (TS20, RNA in situ) PMID:8382938; 1 more
- Xlr3a: (TS23, RNA in situ) PMID:21267068
- Zbtb16: (TS20, RNA in situ) PMID:7623123; (TS21, RNA in situ) PMID:7623123; 2 more
- Zcchc12: (TS23, RNA in situ) PMID:21267068
- Zdbf2: (TS23, RNA in situ) PMID:21267068
- Zdhhc2: (TS23, RNA in situ) PMID:21267068
- Zdhhc24: (TS23, RNA in situ) PMID:21267068
- Zfp36l1: (TS23, RNA in situ) PMID:21267068
- Zfp40: (TS20, RNA in situ) PMID:8432396
- Zfp462: (TS23, RNA in situ) PMID:21267068
- Zmat4: (TS23, RNA in situ) PMID:21267068
